Lack of coordination
Homo sapiens, Enrichr library PheWeb 2019

Set type: genes mapped to variants associated with a trait
Resource: http://pheweb.sph.umich.edu/

Genes (18):
NT5C1B, KCNIP1, BLID, IRS2, GPR156, SGCG, PARD3B, ACKR3, ENC1, IGLV6-57, GAS2L3, TBC1D4, CLMP, DYNLRB2, MYO3B, UTP18, PTBP2, PCDH19
